Organism: Homo sapiens
Source: Harmonizome dataset DISEASES Text-mining Gene-Disease Association Evidence Scores
Set type: disease
Association: gene-disease associations from automated text-mining of biomedical literature
Measurement: association by text-mining

Genes (351):
BTK, CD79A, CD40LG, SH2D1A, TNFRSF13B, CD19, CD40, CD27, CD4, PLEK, CXCR4, ITK, AICDA, TXK, BLNK, BMX, CAMLG, STAT3, CD38, MSH5, TNFRSF13C, TNFSF13B, TEC, DOCK8, NT5E,
SPRYD3, TLR9, IL2, CD79B, LRRC8A, B3GAT1, BCR, SRC, PLCG2, CD69, CXCL12, PCID2, CD84, LCP2, CD81, LRRC8E, PREB, ZBTB24, IL21, UNG, SYK, CD5, C4A, HLA-DRB1, TNF,
LY9, LYN, HLA-A, IGLL1, RAG1, TAF7L, CD86, IL4, STXBP2, TIMM8A, PLEKHG1, CFP, ORC4, SP110, TLR7, ALB, IBTK, IGHG2, FOXP3, TCN2, UNC13D, KRT84, RAG2, HLA-DQB3, TMPO,
IKBKG, JAK3, HLA-DQB1, CARD11, IL12RB1, CCR7, VAV1, POU2AF1, IGHV3-9, STX11, ADA, CD70, CR2, SLAMF1, HLA-C, NFATC2IP, IGHG4, MBL2, CD83, PTPRC, TNFSF13, CACNA1B, SIGLEC10, ICOS, FCGRT,
CD180, PAX5, HLA-DQA1, TYK2, OR2H2, LRBA, CD80, MS4A2, ATP11C, IRAK4, TNFSF12, PRF1, WAS, EPHB6, XIAP, ALG12, CD3G, MKLN1, CARD9, HLA-E, IL10, HCK, IFNA1, ANKRD54, SH3BP5,
CD24, NFKB2, TSKU, MYD88, MAGT1, ICOSLG, CD34, TNFRSF11A, FYN, IL7R, PAX2, SLC46A1, CD276, LCK, GTF2I, NCAM1, IGHV5-51, AIRE, HLA-B, RPS19BP1, PIK3R1, LCT, CD247, A2M, IGHV4-39,
BCLAF1, TRHDE, TNFRSF18, TCF3, C1R, TLR4, CSN1S1, PIK3CD, IL2RA, TLR2, CD58, NHEJ1, FCER2, IL21R, MPO, IFITM1, GP6, ADA2, IL6, IFIH1, TCIRG1, JPT2, GRK3, ITGA2, CLEC6A,
NFAT5, SWAP70, ELF4, ATRN, LYZ, HIVEP2, DNMT3B, CASZ1, ATP6V0A2, B2M, OAT, PLCD1, CBLIF, ST7, STAT1, IGHV1-2, NDUFA5, GRK4, IL17A, ALPG, MSH4, RGCC, ALPP, ALPL, IGHG1,
CLEC16A, CSN3, RASGRP3, TBX21, CCL21, C5AR1, REL, SBDS, FCRL4, HLA-DRB5, LTA, RAB27A, SERPINA1, IL7, CD164, CD22, MST1R, BCL6, SLAMF6, IFNG, XCL1, ELAVL3, KLRA1P, TRAF3IP2, CTLA4,
TNFRSF9, ADGRB1, PGK1, CBL, AHRR, GLS2, CYBB, CORO1A, SERPINA4, RAET1E, LYST, ST6GALNAC1, CYP21A2, CD8B, C1orf174, MMP23B, RFXANK, EFNB3, RNF31, IRF8, LAMP3, TFEB, TLR8, ZNF77, PEPD,
TLR6, NELFCD, STAT5B, IGLV7-43, MAG, CCNG2, MRC1, PCDH8, ADSL, EPHA2, KRTAP1-1, KRTAP1-3, SCRT1, SEL1L, BPI, TOX, FYB1, IL17RA, PPP5C, TLR3, TRAF6, TLR1, DAP, PPP2CB, PPP6C,
PPP1CB, PPP3CC, PPP3CB, PPP1CC, CLEC2B, PPP3CA, PPEF1, CHD7, TFE3, PROK2, PPP1CA, PPP4C, PPP2CA, EFNB2, HLA-DRB4, SGCD, GZMB, NUMBL, SERPIND1, CR1, ASPSCR1, EML4, CD63, SLC5A7, FOXO1,
TGM2, NRG1, IL1A, HRH2, TGFBR1, PPT2, RGS1, PRKCD, P4HTM, BHLHE40, EGR1, CXCR5, NCF1C, TLR5, ENTPD1, JAK1, TADA1, NCF1, SELL, TP53, FCER1G, PRIMA1, MYCN, NLRP12, ATP2A1,
S1PR5, DYNC1I2, USB1, SOCS3, LRRC4C, CD248, JAK2, CD53, INTS11, ROBO4, XPO1, CD1D, GYPC, OPRL1, CCR5, LIG4, CDC27, RAD52, CALM3, CALM2, SPIB, PNP, TGFBR2, CALM1, CLU,
SLC3A2

Set: b cell deficiency
A primary immunnodeficiency disease that is caused by a lack of infection-fighting antibody producing B cells (immunoglobulins) or B cells that are not functioning properly. (Human Disease Ontology, DOID_2115)
